Relations of Homo sapiens FGF19 in curated interaction databases, through Pathway Commons

FGF19 interacts with FGFR1 (IntAct/DIP) [PMID 19706524]; FGFR4 (IntAct/DIP/BioGRID/HPRD) [PMID 10525310, 19706524]; NPTX1 (BioGRID) [PMID 33961781]; NR1H4 (IntAct) [PMID 22561792, 24321096]; UBR3 (BioGRID) [PMID 33961781].
FGF19 is in a complex with FGFR4 (CORUM) [PMID 15689573, 17627937]; KLB (CORUM) [PMID 17627937].